Relations of Homo sapiens ISL1 in curated interaction databases, through Pathway Commons

ISL1 interacts with APP (BioGRID) [PMID 21832049]; ARIH1 (IntAct/BioGRID) [PMID 28514442, 33961781]; BCL9 (BioGRID) [PMID 24981860]; BCL9L (BioGRID) [PMID 24981860]; CDK6 (IntAct/BioGRID) [PMID 22094256]; CDKN2B (IntAct/BioGRID) [PMID 21988832]; COPS5 (IntAct/BioGRID) [PMID 21145461]; CRK (IntAct/BioGRID) [PMID 25814554]; ESR1 (BioGRID/HPRD) [PMID 11043578]; GLIS3 (BioGRID) [PMID 26147758]; GMNN (IntAct) [PMID 22615398]; HNF4A (BioGRID) [PMID 17022998]; IFNA10 (IntAct) [PMID 33179750]; IFNA4 (IntAct) [PMID 33179750]; IFNA7 (IntAct) [PMID 33179750]; ISL2 (BioGRID/HPRD) [PMID 9452425]; KDM1A (IntAct/BioGRID) [PMID 23455924]; LDB1 (IntAct/BioGRID/HPRD) [PMID 9452425, 20211142, 24981860, 26495868, 32296183]; LDB2 (IntAct/BioGRID) [PMID 20211142]; LHX1 (HPRD) [PMID 9452425]; LHX3 (BioGRID/HPRD) [PMID 9452425]; LHX4 (IntAct/BioGRID) [PMID 20211142, 26186194, 28514442, 31515488, 33961781]; LMO2 (BioGRID/HPRD) [PMID 9452425]; LMX1A (BioGRID/HPRD) [PMID 9452425]; MAFA (BioGRID) [PMID 26180087].
ISL1 interacts with MAFB (BioGRID) [PMID 26180087]; MYCN (BioGRID) [PMID 35013218]; NFATC1 (IntAct/BioGRID) [PMID 25609649]; NR2F1 (BioGRID/HPRD) [PMID 11043578]; PECR (BioGRID/HPRD) [PMID 11043578]; PLCG2 (IntAct/BioGRID) [PMID 25814554]; PYGO1 (IntAct/BioGRID) [PMID 24981860]; RELA (IntAct/BioGRID) [PMID 21988832]; RLIM (HPRD) [PMID 11882901]; RNF20 (BioGRID) [PMID 31186351]; RNF40 (BioGRID) [PMID 31186351]; SMAD3 (IntAct/BioGRID) [PMID 21988832]; SSBP2 (IntAct/BioGRID) [PMID 24981860, 26186194, 28514442, 33961781]; SSBP3 (IntAct/BioGRID) [PMID 24981860, 26186194, 28514442, 33961781]; SSBP4 (IntAct/BioGRID) [PMID 20211142, 24981860, 26186194, 28514442, 33961781]; ZNF511 (IntAct/BioGRID) [PMID 25416956, 31515488, 32296183].